Phenotype: oocyte accumulation
Species: Caenorhabditis elegans
Database: WormBase phenotype annotations
Description: An increased number of oocytes are retained in the gonad without becoming endomitotic, compared to control.
Identifier: WBPhenotype:0001668
Parent terms: is a oocyte morphology variant

Genes whose perturbation gives this phenotype (30):
- oops-1 (OOcyte Partner of Spe-11 (oops-1)): (RNAi) WBPaper00038381
- mett-10 (U6 small nuclear RNA (adenine-(43)-N(6))-methyltransferase): (allele) WBPaper00034719
- arf-5 (ADP-ribosylation factor): (RNAi) WBPaper00038381
- ifet-1 (Translational repressor ifet-1): (RNAi) WBPaper00038381
- snr-6 (putative small nuclear ribonucleoprotein E): (RNAi) WBPaper00038381
- hst-1 (Heparan sulfate N-sulfotransferase 1): (RNAi) WBPaper00038381
- snr-1 (Small nuclear ribonucleoprotein Sm D3): (RNAi) WBPaper00038381
- dbd-5 (uncharacterized protein): (RNAi) WBPaper00006039
- larp-1 (La-related protein 1): (allele) WBPaper00031914; (RNAi) WBPaper00031914
- tln-1 (FERM domain-containing protein;I/LWEQ domain-containing protein;Talin central domain-containing protein): (RNAi) WBPaper00006281
- gck-1 (Germinal center kinase 1;non-specific serine/threonine protein kinase): (RNAi) WBPaper00038381
- ani-2 (Anillin-like protein 2): (RNAi) WBPaper00038381
- ccf-1 (CCR4-NOT transcription complex subunit 7): (RNAi) WBPaper00038381
- let-502 (Rho-associated protein kinase let-502): (RNAi) WBPaper00038381
- mat-3 (Cell division cycle protein 23 homolog): (allele) WBPaper00024252
- phb-1 (Mitochondrial prohibitin complex protein 1): (RNAi) WBPaper00006039
- hlh-25 (Helix-loop-helix protein 25): (allele) WBPaper00048624
- nud-1 (Nuclear migration protein nudC): (RNAi) WBPaper00038381
- phb-2 (Mitochondrial prohibitin complex protein 2): (RNAi) WBPaper00006039
- cyk-7 (Cytokinesis defective protein 7): (RNAi) WBPaper00038381
- egrh-1 (Early growth response factor homolog 1): (RNAi) WBPaper00037082
- ccm-3 (Programmed cell death protein 10 homolog): (RNAi) WBPaper00038381
- pab-1 (Polyadenylate-binding protein): (RNAi) WBPaper00038381
- wee-1.3 (Membrane-associated tyrosine- and threonine-specific cdc2-inhibitory kinase wee-1.3): (RNAi) WBPaper00038381
- pod-1 (Coronin-7): (RNAi) WBPaper00038381
- let-60 (Ras protein let-60): (allele) WBPaper00031914
- gld-2 (Poly(A) RNA polymerase gld-2;polynucleotide adenylyltransferase): (RNAi) WBPaper00038381
- arf-1 (ADP-ribosylation factor 1-like 2): (RNAi) WBPaper00038381
- nstp-4 (UDP-N-acetylglucosamine/UDP-N-acetylgalactosaminetransporter nstp-4): (RNAi) WBPaper00030855
- lin-41 (Protein lin-41): (RNAi) WBPaper00038381
